Organism: Homo sapiens
Source: miEAA, miRBase Seed family mature

microRNAs (1):
- hsa-miR-3912-3p

microRNA set: AACGCAU
